Organism: Homo sapiens
Source: miEAA, GO Annotations indirect mature

microRNAs (35):
- hsa-miR-101-3p
- hsa-miR-124-3p
- hsa-miR-1245b-3p
- hsa-miR-125b-5p
- hsa-miR-1277-5p
- hsa-miR-1295b-5p
- hsa-miR-1304-5p
- hsa-miR-190a-3p
- hsa-miR-1912-3p
- hsa-miR-22-3p
- hsa-miR-223-3p
- hsa-miR-24-3p
- hsa-miR-2467-5p
- hsa-miR-26a-5p
- hsa-miR-26b-5p
- hsa-miR-29a-3p
- hsa-miR-29b-3p
- hsa-miR-29c-3p
- hsa-miR-3188
- hsa-miR-335-5p
- hsa-miR-34a-5p
- hsa-miR-3915
- hsa-miR-3924
- hsa-miR-3928-3p
- hsa-miR-3975
- hsa-miR-449a
- hsa-miR-4775
- hsa-miR-484
- hsa-miR-485-5p
- hsa-miR-5011-5p
- hsa-miR-590-3p
- hsa-miR-6765-5p
- hsa-miR-6884-5p
- hsa-miR-7-5p
- hsa-miR-92a-3p

microRNA set: leukocyte differentiation (GO:0002521)
